# GO0021555 midbrain hindbrain boundary morphogenesis

Organism: Mus musculus
Source: miEAA, miRWalk GO mature

microRNAs (3):
- mmu-miR-23b-3p
- mmu-miR-7b-5p
- mmu-miR-9-5p
